# Exc L3-5 Fezf2 Asgr2 (id:203)

Organism: Homo sapiens
Source: Enrichr library HuBMAP ASCT plus B augmented w RNAseq Coexpression
Set type: marker genes of a cell type
Resource: https://hubmapconsortium.github.io/ccf-asct-reporter/

Genes (68):
- MARCKSL1P2 (MARCKS like 1 pseudogene 2)
- TMEM212 (transmembrane protein 212)
- HTN1 (histatin 1)
- PCDHGA8 (protocadherin gamma subfamily A, 8)
- PPIAL4G (peptidylprolyl isomerase A like 4G)
- SLC14A2 (solute carrier family 14 member 2)
- SAG (S-antigen visual arrestin)
- GRAMD4P3 (GRAM domain containing 4 pseudogene 3)
- YWHAQP5 (YWHAQ pseudogene 5)
- ZNF556 (zinc finger protein 556)
- ZNF557 (zinc finger protein 557)
- MTCO1P25 (MT-CO1 pseudogene 25)
- OLA1P3 (OLA1 pseudogene 3)
- FAM221A (family with sequence similarity 221 member A)
- CCNB3P1 (cyclin B3 pseudogene 1)
- RBM22P2 (RNA binding motif protein 22 pseudogene 2)
- PCDHB1 (protocadherin beta 1)
- ZNF774 (zinc finger protein 774)
- PDE6A (phosphodiesterase 6A)
- KCNMB1 (potassium calcium-activated channel subfamily M regulatory beta subunit 1)
- FAM228B (family with sequence similarity 228 member B)
- KCNG4 (potassium voltage-gated channel modifier subfamily G member 4)
- LRRC74B (leucine rich repeat containing 74B)
- SHOX (SHOX homeobox)
- CFAP69 (cilia and flagella associated protein 69)
- TMEM78 (transmembrane protein 78)
- WFDC1 (WAP four-disulfide core domain 1)
- VENTXP4 (VENT homeobox pseudogene 4)
- PGBD4 (piggyBac transposable element derived 4)
- ZNF383 (zinc finger protein 383)
- C4orf36 (chromosome 4 open reading frame 36)
- SLC19A4P (solute carrier family 19 member 4, pseudogene)
- SLC36A2 (solute carrier family 36 member 2)
- GALR1 (galanin receptor 1)
- OR51E2 (olfactory receptor family 51 subfamily E member 2)
- HNRNPA1P54 (heterogeneous nuclear ribonucleoprotein A1 pseudogene 54)
- CRX (cone-rod homeobox)
- CEACAM22P (CEA cell adhesion molecule 22, pseudogene)
- BNIP3P28 (BCL2 interacting protein 3 pseudogene 28)
- GYG2P1 (glycogenin 2 pseudogene 1)
- KLK2 (kallikrein related peptidase 2)
- TCF23 (transcription factor 23)
- HYPK (huntingtin interacting protein K)
- HMGN2P46 (high mobility group nucleosomal binding domain 2 pseudogene 46)
- OR51C1 (olfactory receptor family 51 subfamily C member 1)
- CCDC122 (coiled-coil domain containing 122)
- FAM186A (family with sequence similarity 186 member A)
- MIPOL1 (mirror-image polydactyly 1)
- CYP4F8 (cytochrome P450 family 4 subfamily F member 8)
- NPFFR1 (neuropeptide FF receptor 1)
- GABPB2 (GA binding protein transcription factor subunit beta 2)
- CA5A (carbonic anhydrase 5A)
- KIR3DX1 (killer cell immunoglobulin like receptor, three Ig domains X1 (pseudogene))
- ASB18 (ankyrin repeat and SOCS box containing 18)
- TRIM72 (tripartite motif containing 72)
- OR7E94P (olfactory receptor family 7 subfamily E member 94 pseudogene)
- ZNF716 (zinc finger protein 716)
- LRRD1 (leucine rich repeats and death domain containing 1)
- ZNF665 (zinc finger protein 665)
- MRPS17P1 (mitochondrial ribosomal protein S17 pseudogene 1)
- GDPGP1 (GDP-D-glucose phosphorylase 1)
- SLC35E3 (solute carrier family 35 member E3)
- SLC30A4 (solute carrier family 30 member 4)
- KCNA7 (potassium voltage-gated channel subfamily A member 7)
- ZNF26 (zinc finger protein 26)
- VWA5B1 (von Willebrand factor A domain containing 5B1)
- ADAMTSL3 (ADAMTS like 3)
- OR7D2 (olfactory receptor family 7 subfamily D member 2)
